# CXXC5 (CXXC finger protein 5)

Organism: Homo sapiens
Source: ChEA3 tissue library, skin
Content: genes co-expressed with the factor in samples of this tissue

Co-expressed genes (300):
CREB3L1 LOXL1 PXDN SERPINH1 ZCCHC24 COL1A1 ADAMTS2 MYL9 ADGRA2 MXRA8 EFEMP2 PDGFRB CD248 EMILIN1 COL5A1 COL6A1 CDH11 EMILIN2 NID2 THY1 FKBP10 MRC2 PLXND1 VASN TMEM119
RCN3 LOX NUMBL PLOD1 AEBP1 COL1A2 LAMB2 TGFB1I1 KANK2 RTL8C NFATC4 CNTNAP1 ITGA11 POFUT2 COL6A2 ABL1 CNN1 ADAM12 TAGLN LRP1 CERCAM COL5A2 SYDE1 ENG FERMT2
SSC5D IGFBP4 ITM2C CLIP3 FBN1 PCOLCE FBLN2 PTK7 MAGED1 PIP5K1C VSTM4 MRGPRF PRRX2 BGN CPZ SPARC P3H1 EVA1B EHD2 ISLR ADAMTS7 PKN1 LMOD1 P3H3 MAP1A
CSF1 ZNF469 SCARF2 RECK FGFR1 MMP2 CYB5R3 MAGED4B TRIOBP DMPK CCDC80 DAAM2 RAB3IL1 P3H4 FBLN5 PDLIM7 BIN1 LTBP2 ZYX LMCD1 RASA3 NID1 CCN2 HSPG2 COL6A3
MEIS3 MFGE8 DRAM1 ANXA6 ADAM33 PCDHGC3 PARVA MXRA7 LOXL2 COL5A3 CLIP2 GPR176 ELN TAFA5 NUCB1 ARHGEF25 CTIF SYT11 PTX3 PCDHGB7 CCDC92 RBPMS PODN GNA12 TWIST2
CAPN5 TPM2 BACE1 FAM234A DBN1 CEMIP NFASC LIMS2 PDZRN3 CAVIN1 HS6ST1 PACS1 MGRN1 SIX5 STC2 SHISA4 PALM HEPH TMEM47 LBH GALNT10 CD276 NHERF2 HIC1 CCDC102A
ADAMTS12 MAN2B2 PLEKHG2 C1R SDC2 LRP3 PLEKHO1 NLGN2 COL8A2 OLFML3 ARNT2 FN1 RRBP1 SMPD1 ATP8B2 DENND5A LAMA4 PLEKHO2 DAB2 FLNC BMP1 ITGB5 ADAMTS7P1 DLG4 S100A4
COL12A1 CTHRC1 TNS2 MEGF8 CKAP4 LRRC32 FAM20C CALD1 FBXL7 PTGIS SLIT3 SLC22A17 PEA15 SPEG CLEC11A TSPAN4 GPSM1 HSPB6 CHPF2 SEPTIN11 UCHL1 TMEM240 MAP1S MGAT1 ACVRL1
PXDC1 ARHGEF40 PLPP3 CAPZB AFAP1 CUEDC1 FLOT1 CD99 SPOCD1 JCAD PLPPR2 PLD3 TNS3 DCHS1 C1QTNF5 ADRA2A C11orf24 IL1R1 SOD3 ADAMTS10 FBN2 FSTL1 AP2A1 TMEM214 SELENOM
ZNF358 TGFB1 IRAG1 PLXNA3 LAMC1 HDAC7 SLC39A13 DACT1 GLIS2 NME4 GNAI2 TNFSF12 HAPLN3 ITGA5 ALPK2 TLN1 COL16A1 NFIX LIMK1 RUSC2 RFTN1 DOK1 CD81 PDE4A HHIPL1
CXCL12 MAGED2 SYNDIG1 IGFBP7 KIF7 COL8A1 ZBTB47 GGTLC4P ST6GALNAC6 PNMA8B TP53I11 GRK5 TRAM2 LZTS2 TWIST1 VCL SLC38A10 ELFN1 SEC24D AC234582.2 LASP1 MED16 MCRIP1 ADGRD1 MTSS2
C1S B3GALT6 SYNC ARHGAP17 OSBPL5 CLMP A4GALT NACC2 PLIN3 COL4A2 NAV1 SORBS3 CDIPT EMP3 ACAN CAVIN3 PHF1 CYBA HEG1 NDST1 HSPB7 TMEM121 C14orf132 THRA TEAD2
